# UBR7

Organism: Homo sapiens
Source: miEAA, miRTarBase mature

microRNAs (23):
- hsa-miR-1252-5p
- hsa-miR-125a-5p
- hsa-miR-125b-5p
- hsa-miR-145-5p
- hsa-miR-181c-5p
- hsa-miR-188-5p
- hsa-miR-193b-3p
- hsa-miR-218-5p
- hsa-miR-222-3p
- hsa-miR-3180-5p
- hsa-miR-345-3p
- hsa-miR-4319
- hsa-miR-454-3p
- hsa-miR-4732-3p
- hsa-miR-5195-3p
- hsa-miR-569
- hsa-miR-5692b
- hsa-miR-5692c
- hsa-miR-624-5p
- hsa-miR-670-5p
- hsa-miR-6782-3p
- hsa-miR-6866-3p
- hsa-miR-8066
